GO term: proteasome core complex, alpha-subunit complex
Species: Schizosaccharomyces pombe
Database: Gene Ontology annotations
Description: The proteasome core subcomplex that constitutes the two outer rings of the proteasome core complex. An example of this component is found in Mus musculus.
Identifier: GO:0019773
Parent terms: is a intracellular protein-containing complex; part of proteasome core complex
Aspect: cellular component
Evidence codes: IBA biological aspect of ancestor; IDA direct assay; IEA electronic annotation; ISS sequence or structural similarity

Genes annotated directly (7):
- pre9 (proteasome core particle subunit alpha 3): part of, IDA PMID:21098295; IEA; ISS; IBA
- pre8 (proteasome core particle subunit alpha 2 Pre8): part of, IDA PMID:21098295; IEA; ISS; IBA
- pre5 (proteasome core particle subunit alpha 6 Pre5): part of, IDA PMID:21098295; IEA; ISS; IBA
- pre6 (proteasome core particle subunit alpha 4): part of, IDA PMID:21098295; IEA; IBA
- pup2 (proteasome core particle subunit alpha 5 Pup2): part of, IDA PMID:21098295; IEA; ISS; IBA
- scl1 (proteasome core particle subunit alpha 1): part of, IDA PMID:21098295; IEA; ISS; IBA
- pre10 (proteasome core particle subunit alpha 7 Pre10): part of, IDA PMID:21098295; IEA; ISS; IBA
